Organism: Homo sapiens
Source: miEAA, GO Annotations indirect mature (part 2 of 2)

microRNAs, continued:
hsa-miR-335-3p hsa-miR-449a hsa-miR-6818-3p hsa-miR-491-5p hsa-miR-6131 hsa-miR-486-5p hsa-miR-3663-3p hsa-miR-504-3p hsa-miR-216a-3p hsa-miR-3189-5p hsa-miR-5193 hsa-miR-6880-5p hsa-miR-4678 hsa-miR-940 hsa-miR-4781-5p hsa-miR-16-5p hsa-miR-539-3p hsa-miR-3175 hsa-miR-5194 hsa-miR-4462 hsa-miR-6866-3p hsa-miR-202-3p hsa-miR-1248 hsa-miR-1247-3p hsa-miR-4689
hsa-miR-520d-3p hsa-miR-6811-5p hsa-miR-382-5p hsa-miR-3118 hsa-miR-5591-5p hsa-miR-6765-5p hsa-miR-4291 hsa-miR-6788-3p hsa-miR-3943 hsa-miR-6884-5p hsa-miR-541-5p hsa-miR-6815-3p hsa-miR-6727-5p hsa-miR-551b-5p hsa-miR-4510 hsa-miR-4653-3p hsa-miR-6165 hsa-miR-615-3p hsa-miR-5681a hsa-miR-513a-5p hsa-miR-548at-5p hsa-miR-1265 hsa-miR-4501 hsa-miR-363-3p hsa-miR-5088-3p
hsa-miR-3617-3p hsa-miR-6774-3p hsa-miR-6762-3p hsa-miR-4659a-5p hsa-miR-1228-3p hsa-miR-3151-3p hsa-miR-378a-3p hsa-miR-548am-3p hsa-miR-6883-5p hsa-miR-7111-3p hsa-miR-4795-5p hsa-miR-383-5p hsa-miR-6780a-3p hsa-miR-6768-3p hsa-miR-4709-3p hsa-miR-4701-5p hsa-miR-891b hsa-miR-1285-5p hsa-miR-5692c hsa-miR-1243 hsa-miR-4659b-5p hsa-miR-6077 hsa-miR-503-5p hsa-miR-548i hsa-miR-423-5p
hsa-miR-4442 hsa-miR-508-5p hsa-miR-4263 hsa-miR-6744-5p hsa-miR-4794 hsa-miR-4643 hsa-miR-3646 hsa-miR-5186 hsa-miR-2114-5p hsa-miR-8076 hsa-miR-663b hsa-miR-599 hsa-miR-6878-5p hsa-miR-345-5p hsa-miR-6781-5p hsa-miR-298 hsa-miR-4789-3p hsa-miR-4524a-5p hsa-miR-4650-3p hsa-miR-214-3p hsa-miR-8064 hsa-miR-544b hsa-miR-3622a-3p hsa-miR-6132 hsa-miR-7157-5p
hsa-miR-6810-3p hsa-miR-548o-3p hsa-miR-5699-5p hsa-miR-3121-3p hsa-miR-548ah-5p hsa-miR-3675-3p hsa-miR-4675 hsa-miR-664a-5p hsa-miR-378b hsa-miR-548v hsa-miR-6802-5p hsa-miR-6852-3p hsa-miR-4300 hsa-miR-4430 hsa-miR-6801-5p hsa-miR-874-5p hsa-miR-216a-5p hsa-miR-484 hsa-miR-4298 hsa-miR-92a-2-5p hsa-miR-153-5p hsa-miR-136-5p hsa-miR-561-3p hsa-miR-330-3p hsa-miR-6510-3p
hsa-miR-3132 hsa-miR-3622b-3p hsa-miR-6798-5p hsa-miR-3122 hsa-miR-619-5p hsa-miR-6783-3p hsa-miR-202-5p hsa-miR-5581-3p hsa-miR-4484 hsa-miR-206 hsa-miR-378h hsa-miR-5702 hsa-miR-542-3p hsa-miR-6847-3p hsa-miR-4512 hsa-miR-6856-3p hsa-miR-2116-3p hsa-miR-3155b hsa-miR-7108-5p hsa-miR-938 hsa-miR-548e-5p hsa-miR-4662a-5p hsa-miR-5092 hsa-miR-6792-3p hsa-miR-6512-5p
hsa-miR-1249-3p hsa-miR-4728-3p hsa-miR-137-3p hsa-miR-3918 hsa-miR-4635 hsa-miR-4786-3p hsa-miR-4665-5p hsa-miR-513b-5p hsa-miR-3689d hsa-miR-942-5p hsa-miR-4284 hsa-miR-619-3p hsa-miR-19b-3p hsa-miR-4708-3p hsa-miR-33b-3p hsa-let-7b-5p hsa-miR-760 hsa-miR-23a-5p hsa-miR-5004-3p hsa-miR-1587 hsa-miR-3149 hsa-miR-4777-3p hsa-miR-502-3p hsa-miR-378g hsa-miR-192-3p
hsa-miR-152-3p hsa-miR-661 hsa-miR-873-5p hsa-miR-5589-5p hsa-miR-6825-5p hsa-miR-6780b-3p hsa-miR-1185-2-3p hsa-miR-6819-5p hsa-miR-1200 hsa-miR-150-5p hsa-miR-744-3p hsa-miR-1207-5p hsa-miR-219b-3p hsa-miR-3614-3p hsa-miR-6728-3p hsa-miR-4477b hsa-miR-4517 hsa-miR-6133 hsa-miR-6756-3p hsa-miR-548o-5p hsa-miR-4649-3p hsa-miR-4716-5p hsa-miR-515-3p hsa-miR-374b-5p hsa-miR-8066
hsa-miR-7-5p hsa-miR-1273h-5p hsa-miR-26b-3p hsa-miR-24-3p hsa-miR-4695-3p hsa-miR-4753-5p hsa-miR-548aq-5p hsa-miR-373-3p hsa-miR-6887-5p hsa-miR-6745 hsa-miR-2116-5p hsa-miR-3129-3p hsa-miR-374b-3p hsa-miR-1275 hsa-miR-6856-5p hsa-miR-548l hsa-miR-4668-3p hsa-miR-4691-3p hsa-miR-1292-5p hsa-miR-3194-3p hsa-miR-3140-3p hsa-miR-4267 hsa-miR-550a-3p hsa-miR-4447 hsa-miR-4489
hsa-miR-4690-3p hsa-miR-7851-3p hsa-miR-4679 hsa-miR-4278 hsa-miR-28-3p hsa-miR-4529-5p hsa-miR-20a-5p hsa-miR-7977 hsa-miR-3922-3p hsa-miR-493-5p hsa-miR-1184 hsa-miR-4654 hsa-miR-6507-3p hsa-miR-4674 hsa-miR-4803 hsa-miR-371a-5p hsa-miR-218-1-3p hsa-miR-675-5p hsa-miR-4469 hsa-miR-301b-3p hsa-miR-495-5p hsa-miR-3120-3p hsa-miR-4682 hsa-miR-3658 hsa-miR-4323
hsa-miR-199a-3p hsa-miR-6868-5p hsa-miR-195-5p hsa-miR-5691 hsa-miR-19b-1-5p hsa-miR-335-5p hsa-miR-3974 hsa-miR-502-5p hsa-miR-4767 hsa-miR-4533 hsa-miR-1288-5p hsa-miR-6771-5p hsa-miR-646 hsa-miR-4780 hsa-miR-193b-3p hsa-miR-6805-5p hsa-miR-1909-3p hsa-miR-3916 hsa-miR-1292-3p hsa-miR-3190-3p hsa-miR-6508-3p hsa-miR-4324 hsa-miR-432-3p hsa-miR-329-3p hsa-miR-4694-5p
hsa-miR-579-3p hsa-miR-2467-3p hsa-miR-4687-5p hsa-miR-6742-5p hsa-miR-146b-5p hsa-miR-4528 hsa-miR-6846-5p hsa-miR-3130-5p hsa-miR-6500-5p hsa-miR-920 hsa-miR-5708 hsa-miR-429 hsa-miR-6867-5p hsa-miR-558 hsa-miR-181d-5p hsa-miR-4804-5p hsa-miR-1296-5p hsa-miR-93-3p hsa-miR-4536-5p hsa-miR-4648 hsa-miR-6515-3p hsa-miR-548ad-3p hsa-miR-99b-3p hsa-miR-4520-2-3p hsa-miR-2682-5p
hsa-miR-302e hsa-miR-574-5p hsa-miR-100-5p hsa-miR-588 hsa-miR-17-3p hsa-miR-595 hsa-miR-191-5p hsa-miR-331-3p hsa-miR-4327 hsa-miR-329-5p hsa-miR-6817-5p hsa-miR-182-5p hsa-miR-520f-3p hsa-miR-873-3p hsa-miR-6840-5p hsa-miR-761 hsa-miR-6892-5p hsa-miR-5100 hsa-miR-1537-3p hsa-miR-4326 hsa-miR-6869-5p hsa-miR-4644 hsa-miR-1321 hsa-miR-4676-3p hsa-miR-4720-3p
hsa-miR-4714-5p hsa-miR-4330 hsa-miR-199a-5p hsa-miR-4475 hsa-miR-660-5p hsa-miR-1249-5p hsa-miR-4511 hsa-miR-4723-3p hsa-miR-466 hsa-miR-6730-3p hsa-miR-4276 hsa-miR-409-3p hsa-miR-5010-3p hsa-miR-7152-5p hsa-miR-449b-5p hsa-miR-519e-3p hsa-miR-665 hsa-let-7f-1-3p hsa-miR-3162-5p hsa-miR-3683 hsa-miR-6744-3p hsa-miR-4645-5p hsa-miR-135b-3p hsa-miR-6864-5p hsa-miR-4699-5p
hsa-miR-152-5p hsa-miR-651-3p hsa-miR-7106-5p hsa-miR-4251 hsa-miR-6794-3p hsa-miR-1197 hsa-miR-323b-3p hsa-miR-4636 hsa-miR-1252-5p hsa-miR-191-3p hsa-miR-5582-5p hsa-miR-6514-3p hsa-miR-642a-5p hsa-miR-181b-5p hsa-miR-4454 hsa-miR-3681-5p hsa-miR-18a-5p hsa-miR-30d-5p hsa-miR-30b-5p hsa-miR-584-3p hsa-miR-4286 hsa-miR-4726-5p hsa-miR-423-3p hsa-miR-138-1-3p hsa-miR-106b-3p
hsa-miR-4729 hsa-miR-4468 hsa-miR-5196-5p hsa-miR-452-5p hsa-miR-4697-3p hsa-miR-766-5p hsa-miR-6864-3p hsa-miR-589-3p hsa-miR-6753-5p hsa-miR-6128 hsa-miR-6893-5p hsa-miR-103a-3p hsa-miR-6747-3p hsa-miR-4492 hsa-miR-188-3p hsa-miR-628-5p hsa-miR-3161 hsa-miR-3977 hsa-miR-6730-5p hsa-miR-487b-3p hsa-miR-4786-5p hsa-miR-6871-3p hsa-miR-5580-3p hsa-miR-1255a hsa-miR-4435
hsa-miR-610 hsa-miR-30c-5p hsa-miR-571 hsa-miR-8052 hsa-miR-4677-5p hsa-miR-6801-3p hsa-miR-8485 hsa-miR-6880-3p hsa-miR-1306-5p hsa-miR-608 hsa-miR-7-1-3p hsa-miR-518a-5p hsa-miR-1285-3p hsa-miR-593-3p hsa-miR-219b-5p hsa-miR-3692-5p hsa-miR-6851-5p hsa-miR-4646-5p hsa-miR-4684-5p hsa-miR-7975 hsa-miR-1297 hsa-miR-129-2-3p hsa-miR-4504 hsa-miR-3202 hsa-miR-6847-5p
hsa-miR-513a-3p hsa-miR-200c-5p hsa-miR-6824-5p hsa-miR-5588-3p hsa-miR-511-5p hsa-miR-19b-2-5p hsa-miR-411-3p hsa-miR-6129 hsa-miR-1263 hsa-miR-106b-5p hsa-miR-8058 hsa-miR-6083 hsa-miR-6501-5p hsa-miR-1181 hsa-miR-4658 hsa-miR-4264 hsa-miR-3201 hsa-miR-5006-3p hsa-miR-4790-3p hsa-miR-654-5p hsa-miR-652-5p hsa-miR-548an hsa-miR-548t-3p hsa-miR-575 hsa-miR-6832-5p
hsa-miR-6752-3p hsa-miR-6761-5p hsa-miR-4476 hsa-miR-3164 hsa-miR-4696 hsa-miR-4670-3p hsa-miR-1234-3p hsa-miR-4685-5p hsa-miR-4436b-5p hsa-miR-6759-3p hsa-miR-6778-3p hsa-miR-3681-3p hsa-miR-6777-5p hsa-miR-4288 hsa-miR-4703-3p hsa-miR-612 hsa-miR-6733-5p hsa-miR-490-5p hsa-miR-1304-3p hsa-miR-5690 hsa-miR-802 hsa-miR-9500 hsa-miR-5584-5p hsa-miR-4723-5p hsa-miR-3187-3p
hsa-miR-4303 hsa-miR-548av-5p hsa-miR-4749-5p hsa-miR-1299 hsa-miR-3065-5p hsa-miR-5195-5p hsa-miR-4471 hsa-miR-4761-3p hsa-miR-362-3p hsa-miR-106a-3p hsa-miR-192-5p hsa-miR-6891-5p hsa-miR-25-3p hsa-miR-432-5p hsa-miR-758-3p hsa-miR-6764-5p hsa-miR-4651 hsa-miR-6124 hsa-miR-1976 hsa-miR-5195-3p hsa-miR-548j-3p hsa-miR-6833-5p hsa-miR-548y hsa-miR-6760-5p hsa-miR-7151-3p
hsa-miR-34a-5p hsa-miR-518c-5p hsa-miR-485-3p hsa-miR-5197-5p hsa-miR-1914-5p hsa-miR-5191 hsa-miR-5581-5p hsa-miR-500a-5p hsa-miR-3152-3p hsa-miR-15a-5p hsa-miR-488-3p hsa-miR-6866-5p hsa-miR-4706 hsa-miR-6509-3p hsa-miR-367-5p hsa-miR-491-3p hsa-miR-6815-5p hsa-miR-1238-5p hsa-miR-373-5p hsa-miR-4262 hsa-miR-3157-3p hsa-miR-4495 hsa-miR-7153-5p hsa-miR-96-3p hsa-miR-6791-5p
hsa-miR-548ab hsa-miR-5190 hsa-miR-34b-5p hsa-miR-6890-3p hsa-miR-6832-3p hsa-miR-7973 hsa-miR-6870-3p hsa-miR-548g-3p hsa-miR-101-5p hsa-miR-548w hsa-miR-4292 hsa-miR-3935 hsa-miR-4775 hsa-miR-603 hsa-miR-139-3p hsa-miR-8089 hsa-miR-451a hsa-miR-708-5p hsa-miR-1-3p hsa-miR-6515-5p hsa-miR-6799-5p hsa-miR-346 hsa-miR-204-5p hsa-miR-3652 hsa-miR-4514
hsa-miR-196a-3p hsa-miR-4273 hsa-miR-6769a-3p hsa-miR-6790-3p hsa-miR-4488 hsa-miR-215-5p hsa-miR-1301-3p hsa-miR-4661-3p hsa-miR-3127-3p hsa-miR-4756-3p hsa-miR-4726-3p hsa-miR-4653-5p hsa-miR-6819-3p hsa-miR-5787 hsa-miR-302b-5p hsa-miR-651-5p hsa-miR-6735-3p hsa-miR-548aj-3p hsa-miR-5047 hsa-miR-4741 hsa-miR-4747-5p hsa-miR-6779-5p hsa-miR-4432 hsa-miR-4519 hsa-miR-629-3p
hsa-miR-6733-3p hsa-miR-6721-5p hsa-miR-296-3p hsa-miR-4424 hsa-miR-6878-3p hsa-miR-3120-5p hsa-miR-24-1-5p hsa-miR-6802-3p hsa-miR-7112-5p hsa-miR-6806-3p hsa-miR-548aj-5p hsa-miR-1185-1-3p hsa-miR-5094 hsa-miR-7153-3p hsa-miR-633 hsa-miR-6884-3p hsa-miR-605-5p hsa-miR-6814-5p hsa-miR-193a-3p hsa-miR-1909-5p hsa-miR-146a-3p hsa-miR-4289 hsa-miR-3664-5p hsa-miR-3620-3p hsa-miR-32-5p
hsa-miR-3660 hsa-miR-6857-5p hsa-miR-3173-3p hsa-miR-34a-3p hsa-miR-6891-3p hsa-miR-326 hsa-miR-4804-3p hsa-miR-6812-5p hsa-miR-15a-3p hsa-miR-4687-3p hsa-miR-1250-3p hsa-miR-5693 hsa-miR-34c-3p hsa-miR-5590-3p hsa-miR-2681-3p hsa-miR-5587-5p hsa-miR-190a-3p hsa-miR-6895-3p hsa-miR-4999-5p hsa-miR-371b-3p hsa-miR-3654 hsa-miR-20b-5p hsa-miR-196a-5p hsa-miR-7855-5p hsa-miR-4652-3p
hsa-miR-128-1-5p hsa-miR-548ak hsa-miR-3689c hsa-miR-1227-3p hsa-miR-582-5p hsa-miR-500a-3p hsa-miR-138-2-3p hsa-miR-6894-3p hsa-miR-4302 hsa-miR-107 hsa-miR-548bb-3p hsa-miR-320a-3p hsa-miR-384 hsa-miR-6502-3p hsa-miR-5189-5p hsa-miR-4709-5p hsa-miR-450b-5p hsa-miR-181d-3p hsa-miR-378e hsa-miR-1343-5p hsa-miR-8062 hsa-miR-655-5p hsa-miR-6731-5p hsa-miR-6893-3p hsa-miR-3661
hsa-miR-365a-3p hsa-miR-1273h-3p hsa-miR-6769b-5p hsa-miR-3619-5p hsa-miR-4748 hsa-miR-148b-3p hsa-miR-450a-5p hsa-miR-510-5p hsa-miR-6516-3p hsa-miR-3928-3p hsa-miR-8081 hsa-miR-3144-5p hsa-miR-6763-5p hsa-miR-6509-5p hsa-miR-4762-5p hsa-miR-6734-3p hsa-miR-6838-5p hsa-miR-377-3p hsa-miR-4270 hsa-miR-3622b-5p hsa-miR-525-5p hsa-miR-3169 hsa-miR-4656 hsa-miR-567 hsa-miR-1229-3p
hsa-miR-129-1-3p hsa-miR-7113-5p hsa-miR-194-5p hsa-miR-6886-3p hsa-miR-550a-3-5p hsa-miR-6794-5p hsa-miR-548d-5p hsa-miR-424-3p hsa-miR-454-3p hsa-miR-130a-5p hsa-miR-4456 hsa-miR-4740-3p hsa-miR-4662a-3p hsa-miR-5196-3p hsa-miR-4518 hsa-miR-548h-3p hsa-miR-4638-5p hsa-miR-4466 hsa-miR-3663-5p hsa-miR-181c-3p hsa-miR-147a hsa-miR-4731-5p hsa-miR-1225-5p hsa-miR-6715b-5p hsa-miR-548ay-3p
hsa-miR-520a-3p hsa-miR-4268 hsa-miR-6510-5p hsa-miR-3662 hsa-miR-877-3p hsa-miR-520c-3p hsa-let-7c-5p hsa-miR-4693-5p hsa-miR-3671 hsa-miR-6816-5p hsa-miR-568 hsa-miR-5579-5p hsa-miR-6808-3p hsa-miR-133a-3p hsa-miR-708-3p hsa-miR-548e-3p hsa-miR-103b hsa-miR-5088-5p hsa-miR-659-3p hsa-miR-4699-3p hsa-miR-7158-5p hsa-miR-1468-3p hsa-miR-3909 hsa-miR-422a hsa-miR-3976
hsa-miR-4738-3p hsa-miR-631 hsa-miR-1271-3p hsa-miR-664b-5p hsa-miR-766-3p hsa-miR-6858-5p hsa-miR-4793-5p hsa-miR-1305 hsa-miR-4297 hsa-miR-4717-5p hsa-miR-6836-5p hsa-miR-520d-5p hsa-miR-939-3p hsa-miR-6514-5p hsa-miR-762 hsa-miR-6839-5p hsa-miR-4465 hsa-miR-572 hsa-miR-3689b-3p hsa-miR-6081 hsa-miR-6871-5p hsa-miR-3196 hsa-miR-500b-3p hsa-miR-7111-5p hsa-miR-410-5p
hsa-miR-5681b hsa-miR-302d-5p hsa-miR-30e-5p hsa-miR-302b-3p hsa-miR-3160-3p hsa-miR-3170 hsa-miR-301b-5p hsa-miR-6835-5p hsa-miR-544a hsa-miR-1253 hsa-miR-6778-5p hsa-miR-4676-5p hsa-miR-613 hsa-miR-641 hsa-miR-1343-3p hsa-miR-340-5p hsa-miR-4306 hsa-miR-4259 hsa-miR-4797-3p hsa-miR-6741-3p hsa-miR-3617-5p hsa-miR-658 hsa-miR-7107-5p hsa-miR-3192-5p hsa-miR-4425
hsa-miR-4309 hsa-miR-3690 hsa-miR-219a-2-3p hsa-miR-4700-5p hsa-miR-1226-3p hsa-miR-654-3p hsa-miR-1245a hsa-miR-6086 hsa-miR-4253 hsa-miR-496 hsa-miR-449b-3p hsa-miR-548d-3p hsa-miR-6739-3p hsa-miR-126-3p hsa-miR-7847-3p hsa-miR-6820-5p hsa-miR-4692 hsa-miR-6776-5p hsa-miR-4524a-3p hsa-miR-378f hsa-miR-1202 hsa-miR-3130-3p hsa-miR-6845-3p hsa-miR-3179 hsa-miR-5688
hsa-miR-548f-5p hsa-miR-4477a hsa-miR-4257 hsa-miR-410-3p hsa-miR-361-5p hsa-miR-4450 hsa-miR-548aq-3p hsa-miR-142-5p hsa-miR-181c-5p hsa-miR-130a-3p hsa-miR-6736-5p hsa-miR-507 hsa-miR-1276 hsa-miR-411-5p hsa-miR-4481 hsa-miR-5010-5p hsa-miR-1273c hsa-miR-582-3p hsa-miR-8079 hsa-miR-6837-5p hsa-miR-30d-3p hsa-miR-450a-2-3p hsa-miR-3155a hsa-miR-548k hsa-miR-6854-5p
hsa-miR-548ad-5p hsa-miR-3180 hsa-miR-7843-5p hsa-miR-3655 hsa-miR-514b-3p hsa-miR-3147 hsa-miR-1206 hsa-miR-4646-3p hsa-miR-216b-5p hsa-miR-486-3p hsa-miR-4769-5p hsa-miR-4766-5p hsa-miR-576-5p hsa-miR-155-3p hsa-miR-129-5p hsa-miR-4457 hsa-miR-8084 hsa-miR-890 hsa-miR-4725-3p hsa-miR-7850-5p hsa-miR-6089 hsa-miR-5680 hsa-miR-4436b-3p hsa-miR-208b-5p hsa-miR-3198
hsa-miR-4784 hsa-miR-7162-3p hsa-miR-4438 hsa-miR-3156-3p hsa-miR-1199-5p hsa-miR-6855-5p hsa-miR-6797-5p hsa-miR-376a-3p hsa-miR-92a-3p hsa-miR-302c-3p hsa-miR-548s hsa-miR-4458 hsa-miR-4293 hsa-miR-6862-3p hsa-miR-6738-5p hsa-miR-155-5p hsa-miR-624-3p hsa-miR-662 hsa-miR-299-5p hsa-miR-6809-3p hsa-miR-6732-3p hsa-let-7b-3p hsa-miR-519d-5p hsa-miR-6090 hsa-miR-4761-5p
hsa-miR-125b-2-3p hsa-miR-5685 hsa-miR-6746-5p hsa-let-7f-5p hsa-miR-4433a-3p hsa-miR-4307 hsa-miR-421 hsa-miR-3921 hsa-miR-4660 hsa-miR-29b-3p hsa-miR-590-3p hsa-miR-4697-5p hsa-miR-4677-3p hsa-miR-184 hsa-miR-3616-5p hsa-miR-4499 hsa-miR-6841-3p hsa-miR-186-3p hsa-miR-6751-5p hsa-miR-194-3p hsa-miR-6823-5p hsa-miR-6512-3p hsa-miR-4520-3p hsa-miR-1231 hsa-miR-140-3p
hsa-miR-5007-5p hsa-miR-2681-5p hsa-miR-664b-3p hsa-miR-3153 hsa-miR-8059 hsa-miR-4448 hsa-miR-5008-5p hsa-miR-3616-3p hsa-miR-630 hsa-miR-1468-5p hsa-miR-4793-3p hsa-let-7f-2-3p hsa-miR-25-5p hsa-miR-3614-5p hsa-miR-625-5p hsa-miR-300 hsa-miR-4500 hsa-miR-8060

microRNA set: signaling receptor binding (GO:0005102)
